nutlin-3B
Homo sapiens, DSigDB

Evidence: PubChem bioassay activity

Targets (1):
- YES1 (YES proto-oncogene 1, Src family tyrosine kinase): Potency 12.2408 uM
